Organism: Homo sapiens
Source: Harmonizome dataset GO Cellular Component Annotations 2015
Set type: cellular component

Genes (6):
- GTF3C1 (general transcription factor IIIC subunit 1)
- GTF3C2 (general transcription factor IIIC subunit 2)
- GTF3C3 (general transcription factor IIIC subunit 3)
- GTF3C4 (general transcription factor IIIC subunit 4)
- GTF3C5 (general transcription factor IIIC subunit 5)
- GTF3C6 (general transcription factor IIIC subunit 6)

Gene set: transcription factor tfiiic complex
A heterotrimeric transcription factor complex that is involved in regulating transcription from RNA polymerase III (Pol III) promoters. TFIIIC contains three conserved subunits that associate with the proximal Pol III promoter element, and additional subunits that associate with sequence elements downstream of the promoter and are more diverged among species. It also functions as a boundary element to partition genome content into distinct domains outside Pol III promoter regions. (Gene Ontology, GO_0000127)
Link: http://amigo.geneontology.org/amigo/term/GO:0000127
